Organism: Homo sapiens
Source: MSigDB 2026.2.Hs, GO biological process

Members (747):
ABCA12, ABL1, ABL2, ACER2, ACTB, ACTG1, ACTL6A, ACTL6B, ACTN4, ACVRL1, ADA, ADAM10, ADAM15, ADAM19, ADAM22, ADAM8, ADAM9, ADAMDEC1, ADAMTS18, ADGRG1, ADIPOQ, ADTRP, AFDN, AGER, AGR2,
AIF1, AJAP1, AKNA, AKT1, ALOX12, ALOX15, ALOX5, AMBRA1, ANGPT1, ANK3, ANKRD28, ANXA1, AP1AR, AP3B1, APOA1, APOD, ARG1, ARG2, ARHGAP6, ARHGDIG, ARHGEF7, ARID1A, ARID1B, ARID2, ARL2,
ASCL2, ASS1, ATM, ATXN3, AZU1, B2M, B4GALNT2, BAG4, BCL6, BMI1, BMP2, BMP4, BMP6, BMP7, BRD2, BRD4, BRD7, BST1, BTLA, BTN2A2, C1QBP, C1QTNF1, C2CD4A, C2CD4B, CALR,
CAMSAP3, CAPN2, CARD11, CARMIL1, CASK, CASS4, CAV1, CBFB, CBL, CBLB, CBLL1, CBLL2, CCDC80, CCDC88B, CCL19, CCL2, CCL21, CCL25, CCL28, CCL5, CCR2, CCR7, CD160, CD164, CD1D,
CD209, CD24, CD27, CD274, CD276, CD28, CD300A, CD36, CD3E, CD4, CD40LG, CD44, CD46, CD47, CD5, CD55, CD6, CD63, CD69, CD70, CD80, CD81, CD86, CD9, CDC42,
CDH1, CDH13, CDK6, CDKN2A, CDSN, CEACAM1, CEACAM6, CEBPB, CELA2A, CELA2B, CELSR2, CFL1, CHRD, CHST2, CHST4, CIB1, CITED2, CLASP1, CLASP2, CLECL1, COL16A1, COL26A1, CORO1C, CORO2B, CR1,
CRK, CRKL, CRTAM, CSF1, CSK, CSPG5, CTLA4, CTNNB1, CTSG, CUL5, CX3CL1, CXCL12, CXCL13, CXCL8, CXCR3, CXCR4, CYP1B1, CYRIB, CYTH1, CYTIP, DAB2, DACT2, DAG1, DAPK3, DAPL1,
DEFB118, DENND6A, DISC1, DLC1, DLG5, DLL1, DMD, DMTN, DOCK1, DOCK5, DOCK8, DPP4, DSCAM, DSG2, DUSP1, DUSP10, DUSP22, DUSP26, DUSP3, EBI3, ECM2, EDIL3, EFEMP2, EFNA1, EFNA5,
EFNB2, ELANE, EMID1, EMILIN1, EMILIN2, EMP2, ENG, EP300, EPB41L4B, EPB41L5, EPCAM, EPHA1, EPHA2, EPHA3, EPHA4, EPHA7, EPHA8, EPHB2, EPHB3, EPO, ERBB2, ERBB3, ETS1, F11R, FADD,
FAM107A, FBLN1, FBLN2, FBXO38, FCHO1, FERMT1, FERMT2, FERMT3, FES, FGA, FGB, FGG, FGL1, FLNA, FLOT2, FN1, FOXA1, FOXA2, FOXC2, FOXJ1, FOXO3, FOXP3, FRMD5, FSTL3, FUT1,
FUT3, FUT4, FUT7, FUT9, FXYD5, FYN, FZD4, FZD7, GATA3, GBP1, GCNT1, GCNT2, GDPD2, GFUS, GLI2, GLI3, GLMN, GNRH1, GP6, GPM6B, GPNMB, GPR4, GPR65, GREM1, GSK3A,
GSK3B, GTPBP4, HACD1, HAS2, HAVCR2, HFE, HHLA2, HLA-A, HLA-DMA, HLA-DMB, HLA-DOA, HLA-DOB, HLA-DPA1, HLA-DPB1, HLA-DQA1, HLA-DQA2, HLA-DQB1, HLA-DQB2, HLA-DRA, HLA-DRB1, HLA-DRB3, HLA-DRB4, HLA-DRB5, HLA-E, HLA-G,
HMGB1, HOXA7, HPSE, HRG, HSPD1, HSPH1, HTN1, HTR2A, HYAL1, IBSP, ICOS, ICOSLG, IFNA2, IFNB1, IFNL1, IGF1, IGF2, IGFBP2, IHH, IL10, IL12A, IL12B, IL12RB1, IL12RB2, IL15,
IL18, IL1A, IL1B, IL1RN, IL2, IL21, IL23A, IL23R, IL2RA, IL2RG, IL36B, IL4, IL4I1, IL6, IL6R, IL6ST, IL7, IL7R, ILDR2, ILK, IQSEC1, IRAK1, IRF1, ITGA2, ITGA4,
ITGA5, ITGAV, ITGB1BP1, ITGB2, ITGB3, JAG1, JAK1, JAK2, JAK3, JAM3, JUP, KANK1, KAT5, KDR, KIF14, KLF4, KLHL22, KLHL25, KLRC4-KLRK1, KLRK1, KNG1, LAG3, LAMA1, LAMA2, LAMA3,
LAMA4, LAMA5, LAMB1, LAMB2, LAMC1, LAPTM5, LAX1, LCK, LDB1, LEF1, LEP, LGALS1, LGALS3, LGALS9, LGALS9B, LGALS9C, LIF, LILRB1, LILRB2, LILRB4, LIMCH1, LMO7, LOXL3, LPXN, LRFN3,
LYN, MACF1, MAD2L2, MAGI1, MALT1, MAP2K1, MAP2K5, MAP3K8, MAP4K4, MAPK7, MDGA1, MDK, MEGF10, MELTF, METTL3, MFSD2B, MIA3, MINK1, MIR10A, MIR125A, MIR128-1, MIR138-1, MIR141, MIR146A, MIR181C,
MIR183, MIR192, MIR21, MIR221, MIR222, MIR27A, MIR27B, MIR29C, MIR30B, MIR31, MIR503, MIR519D, MIR675, MIR9-1, MIR92A1, MIR939, MIRLET7E, MIRLET7G, MMP12, MMP14, MMP2, MMRN1, MTOR, MUC1, MUC21,
MYADM, MYOC, NCK1, NCK2, NCKAP1L, NDNF, NEDD9, NEXMIF, NF1, NF2, NFAT5, NFKBID, NFKBIZ, NID1, NKAP, NLRP3, NOD2, NODAL, NOTCH1, NOTCH4, NPNT, NPY, NR4A3, NR5A2, NRG1,
NRP1, NUAK1, OLFM4, OPA1, OSBPL3, P2RY12, P4HB, PAG1, PBRM1, PCDH8, PCK1, PDCD1, PDCD1LG2, PDE3B, PDGFB, PDPK1, PDPN, PEAK1, PHF10, PHLDB2, PIEZO1, PIK3CB, PIK3CD, PIK3CG, PIK3R6,
PKHD1, PKP1, PKP2, PKP3, PKP4, PLA2G2A, PLA2G2D, PLA2G2F, PLA2G5, PLAU, PLAUR, PLEKHA2, PLET1, PLG, PLPP3, PLXNB1, PLXNB2, PLXNB3, PLXNC1, PLXND1, PML, PNP, PODXL, POSTN, PPARA,
PPM1F, PPP1CB, PPP1R12A, PPP3CA, PRKAA1, PRKAR1A, PRKCA, PRKCD, PRKCQ, PRKCZ, PRKD2, PRKG1, PRKX, PRNP, PRSS2, PSMA1, PSMA2, PSMA3, PSMA4, PSMA5, PSMA6, PSMA7, PSMB1, PSMB10, PSMB2,
PSMB3, PSMB4, PSMB8, PSMB9, PTEN, PTK2, PTK2B, PTPN1, PTPN11, PTPN2, PTPN22, PTPN23, PTPN6, PTPRA, PTPRC, PTPRJ, PTPRO, PTPRU, PYCARD, RAB40C, RAC1, RAC2, RAC3, RAG1, RAG2,
RAP1GAP, RARA, RASA1, RASAL3, RASGRP1, RBPJ, RC3H1, RC3H2, RCC2, RELA, RELL2, RET, RGCC, RHOA, RHOD, RHOH, RIN2, RIPOR2, RNASE10, RND1, RNF7, ROCK1, ROCK2, RRAS, RREB1,
RUNX1, RUNX3, S100A10, SAA1, SART1, SCRIB, SDC4, SELE, SELP, SEMA3E, SEMA4D, SEMA5A, SEMA6A, SERPINE1, SERPINE2, SERPINF2, SFN, SFRP1, SFRP2, SH2B3, SHH, SIPA1, SIRPA, SIRPB1, SIRPG,
SKAP1, SLAMF1, SLC4A2, SLC7A1, SLC9A1, SLK, SMAD3, SMAD7, SMARCA2, SMARCA4, SMARCB1, SMARCC1, SMARCC2, SMARCD1, SMARCD2, SMARCD3, SMARCE1, SNAI2, SOCS1, SOCS5, SOX12, SOX13, SOX4, SPI1, SPINT2,
SPN, SPOCK1, SPOCK2, SPOCK3, SPRY4, SRC, ST3GAL4, STAT5A, STK4, STX3, STX4, SWAP70, SYK, TACSTD2, TARM1, TBCD, TBX21, TEK, TENM3, TESC, TESK1, TESPA1, TFE3, TFRC, TGFB1,
TGFB2, TGFBI, TGFBR2, TGM2, THBS1, THY1, TIGIT, TIPE2, TJP1, TLN1, TMEM102, TMEM131L, TMIGD2, TMX1, TNC, TNF, TNFRSF13C, TNFRSF14, TNFRSF18, TNFRSF21, TNFSF11, TNFSF14, TNFSF18, TNFSF4, TNFSF9,
TNN, TNR, TNXB, TPM1, TRAF6, TRIOBP, TRPV4, TSC1, TWSG1, TYK2, UFL1, UNC13D, UTRN, VAPA, VAV1, VCAM1, VCL, VEGFA, VIT, VNN1, VPS33B, VSIG4, VSIR, VTCN1, VTN,
WASHC2C, WNK1, WNT1, WNT4, XBP1, XCL1, YES1, YTHDF2, YWHAG, ZAP70, ZBTB1, ZBTB16, ZBTB7B, ZC3H12A, ZC3H8, ZDHHC2, ZDHHC21, ZFHX3, ZMIZ1, ZNF703, ZP3, ZP4

Set: GOBP_REGULATION_OF_CELL_ADHESION
regulation of cell adhesion
Exact source: GO:0030155
